# endodermal-mesodermal cell signaling

Organism: Mus musculus
Source: Gene Ontology annotations
Aspect: biological process
Evidence codes: IEA electronic annotation; ISO sequence orthology

Any process that mediates the transfer of information from endodermal cells to mesodermal cells.

Genes annotated directly (1):
- Bmp2 (bone morphogenetic protein 2): involved in, IEA; ISO

Identifier: GO:0003133
Synonyms: endodermal-mesodermal cell signalling
Parent terms: is a cell-cell signaling
